PMC6361890-41467 2018 6958 MOESM5 ESM.xlsx-Genes Down-Regulated In SCCOHT1-Gene ID
Homo sapiens, Enrichr library Rummagene signatures

Study: PMC6361890
Set type: gene sets mined from supplementary tables of open-access papers
Resource: https://rummagene.com/

Labelled down (154):
SLC5A5, KLHL14, JPH4, GBX2, PIK3R5, FXYD1, KIF14, KIF15, TROAP, SPIB, TMEM278, MAP2K6, HJURP, CHRM4, CDH1, ATP1B2, APLP1, PRTN3, EID3, SH3GL3, ERCC6L, H2AC8, TMEM88, SALL3, ELMO1,
WDR62, SKIDA1, HAPLN4, CYS1, PBK, ABCG4, RRM2, MS4A15, CFAP92, H2AC21, XKR4, ELAVL3, LAG3, GRIN1, DIRAS2, GABRD, FGF14, RTBDN, SIGLEC10, EFHD1, NEK2, PPM1N, SMIM45, SH2D3C, SMCP,
ZFR2, PACRG, TECRL, ACTL6B, TEX15, GRID2IP, TTBK1, FOLR2, ERBB3, RASIP1, ADAMTS1, FUT9, KNL1, IMPA2, SKA1, KIF2C, HLA-DOA, NMBR, SYT5, SACK1E, AGMO, BRCA2, KIAA0319, SIGLEC16, SMPD3,
IGDCC3, PER3, CFAP206, FOLR3, CNIH2, SIGLEC11, KDR, ENTPD8, EPHA5, CRHBP, SHD, SLC17A7, FGF20, PLLP, ALX1, FABP4, CA11, NCAN, NR4A3, NEGR1, AGAP2, TEX19, CKM, PIMREG, HSD17B6,
HJV, GPR19, MUC5B, TERT, TTYH1, H3C14, ZMYND10, BHLHA15, TLCD3B, E2F2, GLI1, H3C15, TNNC1, TNFRSF13C, ANG, GIPR, KCNB1, RNASE4, H1-3, PRDM13, CHD5, APC2, SLC10A4, EPHA7, H2AC4,
OCA2, KIF18B, PACSIN1, NEBL, RIMS2, CDC20B, H3C13, MEIOB, PRRT2, UBL4B, FOSB, GCG, NEIL3, SHISA7, DKKL1, SCRT1, NR2E1, SANBR, IRAK3, PIP5K1B, PGAM2, P2RX5, RSPO1, DSCC1, KIFC1,
MYOM1, TRIM7, CAMKV, TMEM200B
